Disease: familial erythrocytosis 7
Species: Danio rerio
Database: Alliance of Genome Resources disease annotations
Description: A primary polycythemia characterized by high oxygen affinity hemoglobin and compensatory polycythemia that has material basis in heterozygous mutation in either the HBA2 or HBA1 gene on chromosome 16p13.3.
Identifier: DOID:0111631
Synonyms: alpha-globin type erythrocytosis; alpha-globin type polycythemia; ECYT7; ERYTHROCYTOSIS 7
Parent terms: is a primary polycythemia
Evidence codes: IEA electronic annotation

Associated genes (5):
- hbaa1 (hemoglobin, alpha adult 1): implicated via orthology, IEA based on HBA1 (Hsa), HBA2 (Hsa)
- hbaa2 (hemoglobin, alpha adult 2): implicated via orthology, IEA based on HBA2 (Hsa)
- hbae1.1 (hemoglobin, alpha embryonic 1.1): implicated via orthology, IEA based on HBA1 (Hsa)
- hbae4 (hemoglobin alpha embryonic-4): implicated via orthology, IEA based on HBA1 (Hsa), HBA2 (Hsa)
- hbba1.2 (hemoglobin, beta adult 1.2): implicated via orthology, IEA based on HBA2 (Hsa)
